Organism: Caenorhabditis elegans
Source: WormEnrichr library GO Biological Process 2018
Set type: genes annotated to a Gene Ontology biological process

Genes (14):
apx-1 arx-1 arx-2 arx-4 arx-5 arx-6 arx-7 cdh-3 efn-4 gpc-1 mab-20 paf-2 vab-1 wsp-1

Gene list: morphogenesis of embryonic epithelium (GO:0016331)
